Organism: Homo sapiens
Source: Harmonizome dataset WikiPathways Pathways 2014
Set type: pathway

Genes (47):
BHLHE40, BMP10, BMP2, BMP4, BMPR1A, BMPR2, CTNNB1, ERBB3, FGF10, FGF8, FOXA2, FOXC1, FOXC2, FOXH1, GATA4, GATA6, HAND1, HAND2, HEY1, HEY2, IRX4, ISL1, MAPK1, MEF2C, MIR1-1,
MIR143, MIR145, NFATC1, NFATC2, NFATC3, NFATC4, NKX2-5, NOTCH1, PITX2, PTPN11, SHH, SMAD1, SMAD4, SMYD1, SRF, TBX1, TBX2, TBX20, TBX5, VEGFA, VEGFB, VEGFC

Set: Heart Development(Homo sapiens)
Link: http://www.wikipathways.org/instance/WP1591_r84699
